Organism: Homo sapiens
Source: Harmonizome dataset PFOCR Pathway Figure Associations 2024
Set type: pathway
Association: protein-pathway associations extracted from figures in published literature
Measurement: association by literature curation

Genes (7):
- BAD (BCL2 associated agonist of cell death)
- CTNNB1 (catenin beta 1)
- FYN (FYN proto-oncogene, Src family tyrosine kinase)
- GRB2 (growth factor receptor bound protein 2)
- ILK (integrin linked kinase)
- MYC (MYC proto-oncogene, bHLH transcription factor)
- PTEN (phosphatase and tensin homolog)

Gene list: PMC1850774__F5
Convergence of signaling pathways (Pathway Figure Optical Character Recognition, )
Study: PMC1850774
Link: https://pfocr.wikipathways.org/figures/PMC1850774__F5.html
